Organism: Mus musculus
Source: miEAA, miRWalk GO mature

microRNAs (1):
mmu-miR-15a-5p

microRNA set: GO0022402 cell cycle process
